microRNA set: GO0032312 regulation of arf gtpase activity
Species: Mus musculus
Database: miEAA, miRWalk GO mature

microRNAs (17):
mmu-miR-26a-5p mmu-let-7b-5p mmu-miR-30e-5p mmu-miR-297a-5p mmu-miR-15a-5p mmu-miR-9-5p mmu-miR-149-5p mmu-miR-19b-3p mmu-miR-223-3p mmu-miR-340-5p mmu-miR-301b-3p mmu-miR-425-5p mmu-miR-181a-5p mmu-miR-124-3p mmu-miR-7b-5p mmu-miR-362-5p mmu-miR-17-5p
